# regulation of neurotransmitter secretion (GO:0046928)

Organism: Caenorhabditis elegans
Source: WormEnrichr library GO Biological Process AutoRIF Predicted zscore
Set type: genes predicted for the term from their co-expression with genes already linked to it

Genes (200):
unc-2, kin-1, unc-36, twk-17, F32B5.7, snt-1, rga-6, cmk-1, ssr-2, pitp-1, tyra-3, abts-3, unc-7, sol-1, unc-9, frm-3, pdf-1, mpz-1, unc-80, tag-180, dmsr-8, clh-2, acy-2, nep-21, clip-1,
lgc-46, H01G02.3, pghm-1, rgs-6, pde-3, frm-8, cho-1, sipa-1, twk-43, sng-1, lgc-39, nssp-60, gpcp-1, fmil-1, sbt-1, glc-3, frpr-9, kcnl-3, rimb-1, cab-1, nlp-14, syd-1, dgk-3, F10E7.9, ubc-17,
cest-19, dmsr-1, C03H5.6, gpa-7, sul-2, unc-10, eat-4, nhr-1, nep-11, glb-24, seb-3, lge-1, ZC581.9, unc-1, sto-2, ptl-1, slo-2, K09E4.4, dyn-1, qui-1, egl-2, H10E21.5, pll-1, aat-5, unc-43,
glb-25, lim-9, rab-3, F54E4.3, F20D6.8, shl-1, cah-6, unc-17, trk-1, dop-1, gbb-2, arrd-17, apt-9, Y73F8A.5, cha-1, C29H12.6, mgl-3, unc-25, drn-1, unc-13, unc-104, nlp-18, nep-26, nrsn-1, gar-1,
jip-1, ncx-4, snt-3, npr-3, shk-1, rpy-1, dgk-1, arcp-1, F28E10.1, VM106R.1, tbc-8, Y54G2A.26, cdka-1, F21D12.3, lgc-58, flp-1, unc-58, shw-1, amt-3, marc-5, F20A1.4, unc-103, npr-2, F25E5.16, nlp-8,
zig-5, tom-1, nca-2, K02F2.5, daf-5, cpna-5, lev-10, F54C9.7, snt-4, srsy-2, unc-41, dgk-5, W05H12.1, tax-6, bug-1, mec-1, T12A7.2, kcnl-1, C26D10.6, prhg-1, nrx-1, tpa-1, unc-77, sad-1, trp-2,
avr-14, unc-79, unc-14, unc-18, gpr-158, rhgf-1, nlp-13, gbb-1, madd-4, aexr-3, ZK265.7, npr-16, jnk-1, pde-4, dop-5, cah-2, npr-18, K05F1.6, daf-37, DH11.5, lgc-57, gar-2, nssp-70, cal-4, dop-2,
lgc-56, ckr-2, F19C6.3, aex-3, T28D6.5, flp-9, ccb-1, mfsd-6, glr-5, exp-2, F54G2.1, egl-21, sue-1, kvs-3, rbf-1, plc-1, inx-1, snn-1, tbc-16, ida-1, npr-7, pde-1, arrd-6, ilcr-1, pdfr-1
